microRNA set: mRNA alternative polyadenylation (GO:0110104)
Species: Homo sapiens
Database: miEAA, GO Annotations indirect mature

microRNAs (141):
hsa-miR-548b-3p, hsa-miR-6855-5p, hsa-miR-362-3p, hsa-miR-1299, hsa-miR-195-5p, hsa-miR-3616-5p, hsa-miR-6851-5p, hsa-miR-3689d, hsa-miR-3912-3p, hsa-miR-378a-3p, hsa-miR-6890-5p, hsa-miR-375-3p, hsa-miR-6868-3p, hsa-miR-4789-3p, hsa-miR-6870-5p, hsa-miR-548j-3p, hsa-miR-4483, hsa-miR-215-5p, hsa-miR-1293, hsa-miR-4672, hsa-miR-6883-3p, hsa-miR-5089-3p, hsa-miR-466, hsa-miR-5585-3p, hsa-miR-548ah-3p,
hsa-miR-577, hsa-miR-3646, hsa-miR-4643, hsa-miR-5682, hsa-miR-3156-3p, hsa-miR-187-5p, hsa-miR-4323, hsa-miR-454-5p, hsa-miR-497-5p, hsa-miR-3194-3p, hsa-miR-3941, hsa-miR-548aq-3p, hsa-miR-6792-5p, hsa-miR-26b-5p, hsa-miR-548ae-3p, hsa-miR-5010-5p, hsa-miR-877-3p, hsa-miR-1275, hsa-miR-3668, hsa-miR-4723-5p, hsa-miR-193b-5p, hsa-miR-3189-5p, hsa-miR-4795-5p, hsa-miR-2467-3p, hsa-miR-6134,
hsa-miR-30c-2-3p, hsa-miR-4698, hsa-miR-603, hsa-miR-5582-3p, hsa-miR-6128, hsa-miR-4729, hsa-miR-875-3p, hsa-miR-3613-3p, hsa-miR-548c-3p, hsa-miR-20a-5p, hsa-miR-8063, hsa-miR-7161-3p, hsa-miR-4301, hsa-miR-491-5p, hsa-miR-548x-3p, hsa-miR-6822-3p, hsa-miR-7847-3p, hsa-miR-548v, hsa-miR-5685, hsa-miR-605-5p, hsa-miR-1277-5p, hsa-miR-613, hsa-miR-4773, hsa-miR-6751-5p, hsa-miR-1-3p,
hsa-miR-376a-2-5p, hsa-miR-8089, hsa-miR-15b-5p, hsa-miR-424-5p, hsa-miR-548am-3p, hsa-miR-15a-5p, hsa-let-7b-5p, hsa-miR-6803-5p, hsa-miR-760, hsa-miR-329-3p, hsa-miR-5698, hsa-miR-3170, hsa-miR-6838-5p, hsa-miR-221-3p, hsa-miR-4668-3p, hsa-miR-92a-1-5p, hsa-miR-140-3p, hsa-miR-573, hsa-miR-7109-5p, hsa-miR-615-3p, hsa-miR-16-5p, hsa-miR-484, hsa-miR-4525, hsa-miR-374b-3p, hsa-miR-548aj-3p,
hsa-miR-103a-3p, hsa-miR-513a-5p, hsa-miR-627-3p, hsa-miR-8485, hsa-miR-5689, hsa-miR-7111-5p, hsa-miR-92a-2-5p, hsa-miR-23b-3p, hsa-miR-4665-5p, hsa-miR-320a-3p, hsa-miR-206, hsa-miR-607, hsa-miR-889-3p, hsa-miR-27b-3p, hsa-miR-4450, hsa-miR-1283, hsa-miR-3161, hsa-let-7c-5p, hsa-miR-6857-5p, hsa-miR-1252-3p, hsa-miR-222-3p, hsa-miR-6804-5p, hsa-miR-7852-3p, hsa-miR-4690-3p, hsa-miR-3662,
hsa-miR-8057, hsa-miR-585-5p, hsa-miR-3935, hsa-miR-1296-5p, hsa-miR-922, hsa-miR-192-5p, hsa-miR-4511, hsa-miR-625-5p, hsa-miR-5003-3p, hsa-miR-548as-3p, hsa-miR-205-5p, hsa-miR-27a-3p, hsa-miR-92a-3p, hsa-miR-2681-5p, hsa-miR-1322, hsa-miR-8084
